Organism: Homo sapiens
Source: Harmonizome dataset GeneSigDB Published Gene Signatures
Set type: PubMedID
Association: gene-PubMedID associations by PubMedID of publication reporting gene signature
Measurement: association by data aggregation

Genes (87):
COPA, BMAL1, RDH10, RUNX1, EDN1, IER3, ADAM19, RAB27B, FLG, FHL2, ACTN1, TGFB2, ATF3, AMIGO2, SEMA3C, PTHLH, JUNB, BMP2K, RASSF5, HS3ST2, ID4, NAV2, CITED2, GATA3, TPD52,
DLX2, ANOS1, SASH1, PHACTR3, TGM4, PRKD2, IFIT2, CLDN1, SERTAD4, AKT3, TBX3, NET1, PCDH7, GBP2, ADGRG6, ZNF488, PAPPA, TGFBR3, FOXQ1, TIMP3, TAGLN, PPFIBP2, PTGS2, VMP1, PARD6B,
CXCL11, ID2, DOCK8, ELK3, LIPG, IL1RN, CLDN8, HES1, PBX1, LAMC2, GADD45B, IVL, FSTL3, LBH, RGS2, DLC1, CST6, ID3, IRAK2, CHST11, LTBP2, SEC14L2, ANKRD22, ETS2, SOX4,
COL4A1, CLC, TGM1, PTPRB, CYP1A1, LDLR, TNFSF10, GLMN, GALNT5, CLU, MASP2, POLR2J2

Gene list: 16135802-Table1
Study: PMID:16135802
Link: http://genesigdb.org/genesigdb/signaturedetail.jsp?signatureId=16135802-Table1
